Organism: Homo sapiens
Source: Harmonizome dataset ENCODE Transcription Factor Targets (part 3 of 4)
Set type: transcription factor
Association: target gene-transcription factor associations by binding of transcription factor near transcription start site of gene
Measurement: transcription factor DNA-binding by ChIP-seq

Genes, continued:
LOC100288911, LOC100289230, LOC100289361, LOC100289495, LOC100289511, LOC100289561, LOC100294362, LOC100379224, LOC100499194, LOC100499484, LOC100499489, LOC100505478, LOC100505549, LOC100505622, LOC100505658, LOC100505666, LOC100505715, LOC100505795, LOC100506023, LOC100506083, LOC100506178, LOC100506207, LOC100506368, LOC100506469, LOC100506474,
LOC100506548, LOC100506688, LOC100506713, LOC100506746, LOC100506801, LOC100506804, LOC100506844, LOC100507053, LOC100507194, LOC100507217, LOC100507250, LOC100507346, LOC100507373, LOC100507377, LOC100507462, LOC100507501, LOC100507557, LOC100507564, LOC100507577, LOC100507600, LOC100507634, LOC100630918, LOC100630923, LOC100652770, LOC113230,
LOC143666, LOC145783, LOC145845, LOC148413, LOC148709, LOC149950, LOC150776, LOC151174, LOC152225, LOC153684, LOC154761, LOC155060, LOC157273, LOC220729, LOC256880, LOC257396, LOC283194, LOC283335, LOC283710, LOC283731, LOC283922, LOC284023, LOC284080, LOC284632, LOC284648,
LOC284788, LOC284837, LOC284865, LOC285074, LOC285484, LOC285626, LOC286059, LOC286190, LOC286359, LOC286367, LOC338963, LOC339803, LOC339807, LOC339874, LOC344967, LOC374443, LOC389247, LOC389705, LOC391322, LOC399815, LOC400548, LOC400655, LOC400927, LOC400958, LOC401052,
LOC401463, LOC439994, LOC440028, LOC440117, LOC440600, LOC440700, LOC441204, LOC441242, LOC441601, LOC493754, LOC554206, LOC554223, LOC63930, LOC641746, LOC642236, LOC642846, LOC642852, LOC643201, LOC643339, LOC643387, LOC643441, LOC643542, LOC643770, LOC644145, LOC644656,
LOC644961, LOC645434, LOC645513, LOC646626, LOC646762, LOC646862, LOC646903, LOC646938, LOC647323, LOC648691, LOC648987, LOC652276, LOC653486, LOC653653, LOC654342, LOC727710, LOC728024, LOC728084, LOC728175, LOC728613, LOC728730, LOC728739, LOC728743, LOC728752, LOC728819,
LOC729506, LOC729609, LOC729911, LOC730101, LOC730668, LOC81691, LOC90784, LOC93622, LOH12CR2, LONP1, LONP2, LONRF1, LONRF2, LONRF3, LOXHD1, LOXL3, LOXL4, LPA, LPAR5, LPCAT1, LPCAT2, LPCAT3, LPCAT4, LPGAT1, LPIN1,
LPIN2, LPIN3, LPXN, LRATD1, LRATD2, LRBA, LRCH1, LRCH3, LRCH4, LRFN4, LRG1, LRGUK, LRIF1, LRIG1, LRIG2, LRIG3, LRP1, LRP10, LRP11, LRP12, LRP4, LRP5, LRP6, LRP8, LRPAP1,
LRPPRC, LRR1, LRRC1, LRRC10B, LRRC14, LRRC20, LRRC23, LRRC24, LRRC25, LRRC27, LRRC28, LRRC32, LRRC34, LRRC36, LRRC37A3, LRRC39, LRRC3C, LRRC40, LRRC41, LRRC42, LRRC43, LRRC45, LRRC46, LRRC47, LRRC56,
LRRC57, LRRC58, LRRC59, LRRC61, LRRC71, LRRC73, LRRC75B, LRRC8A, LRRC8B, LRRC8C, LRRC8C-DT, LRRC8D, LRRC8E, LRRCC1, LRRD1, LRRFIP2, LRRIQ1, LRRIQ3, LRRK1, LRRK2, LRRN3, LRRN4, LRRTM1, LRSAM1, LRTM1,
LRTOMT, LRWD1, LSG1, LSM1, LSM10, LSM11, LSM12, LSM14A, LSM14B, LSM3, LSM4, LSM5, LSM6, LSM7, LSMEM1, LSP1, LSR, LSS, LTA4H, LTAP1, LTB4R2, LTBP1, LTBP2, LTBP3, LTBR,
LTK, LTN1, LTO1, LTV1, LUC7L, LUC7L2, LUC7L3, LURAP1, LUZP1, LUZP6, LXN, LY6E, LY6E-DT, LY6S-AS1, LY75, LY75-CD302, LY86, LY9, LYAR, LYL1, LYN, LYNX1, LYPD3, LYPD4, LYPLA1,
LYPLA2, LYPLAL1, LYRM1, LYRM2, LYRM4, LYRM7, LYRM9, LYSMD1, LYSMD2, LYSMD3, LYSMD4, LYST, LYVE1, LYZL6, LZIC, LZTFL1, LZTR1, LZTS2, M6PR, MAB21L3, MACC1, MACF1, MACIR, MACROD1, MACROH2A1,
MAD1L1, MAD2L1, MAD2L1BP, MADD, MAEA, MAF, MAF1, MAFA, MAFF, MAFG, MAFG-AS1, MAFK, MAGEA12, MAGEB2, MAGEC1, MAGED1, MAGED2, MAGEF1, MAGEH1, MAGI3, MAGIX, MAGOH, MAGOHB, MAGT1, MAIP1,
MAJIN, MAK, MAK16, MAL, MALAT1, MALSU1, MALT1, MAML1, MAML2, MAML3, MAMSTR, MAN1A1, MAN1A2, MAN1B1, MAN1C1, MAN2A1, MAN2A2, MAN2B2, MAN2C1, MANBA, MANBAL, MANEA, MANEAL, MANF, MANSC1,
MAP10, MAP1A, MAP1B, MAP1LC3B, MAP1LC3B2, MAP1LC3C, MAP1S, MAP2, MAP2K1, MAP2K2, MAP2K3, MAP2K4, MAP2K5, MAP2K7, MAP3K1, MAP3K10, MAP3K11, MAP3K12, MAP3K14, MAP3K21, MAP3K3, MAP3K4, MAP3K5, MAP3K6, MAP3K7,
MAP3K7CL, MAP3K8, MAP3K9, MAP4, MAP4K1, MAP4K2, MAP4K3, MAP4K4, MAP4K5, MAP7, MAP7D1, MAP9, MAPDA, MAPK1, MAPK11, MAPK12, MAPK13, MAPK14, MAPK15, MAPK1IP1L, MAPK3, MAPK6, MAPK7, MAPK8, MAPK8IP3,
MAPK9, MAPKAP1, MAPKAPK2, MAPKAPK3, MAPKAPK5, MAPKAPK5-AS1, MAPKBP1, MAPRE1, MAPRE2, MAPRE3, MAPT, MARCHF2, MARCHF3, MARCHF4, MARCHF5, MARCHF6, MARCHF7, MARCHF8, MARCHF9, MARCKS, MARCKSL1, MARF1, MARK2, MARK3, MARS1,
MARS2, MARVELD1, MAST1, MAST2, MAST3, MASTL, MAT2A, MAT2B, MATCAP1, MATCAP2, MATN4, MATR3, MAU2, MAVS, MAX, MAZ, MB21D2, MBD1, MBD2, MBD3, MBD4, MBD5, MBD6, MBIP, MBLAC1,
MBLAC2, MBNL1, MBNL2, MBOAT1, MBOAT2, MBOAT4, MBOAT7, MBP, MBTD1, MBTPS1, MBTPS2, MC1R, MC3R, MC5R, MCAM, MCAT, MCCC1, MCCC2, MCEE, MCF2L2, MCFD2, MCIDAS, MCL1, MCM10, MCM2,
MCM3, MCM3AP, MCM3AP-AS1, MCM4, MCM5, MCM6, MCM7, MCM8, MCMBP, MCOLN1, MCOLN2, MCOLN3, MCPH1, MCRIP1, MCRIP2, MCRS1, MCTS1, MCTS2, MCU, MCUB, MCUR1, MDC1, MDFIC, MDGA1, MDH1,
MDH1B, MDH2, MDK, MDM2, MDM4, MDN1, MDP1, MDS2, ME1, ME2, MEA1, MEAF6, MECOM, MECP2, MECR, MED1, MED10, MED11, MED12, MED13, MED13L, MED14, MED15, MED16, MED17,
MED18, MED19, MED20, MED21, MED22, MED23, MED24, MED25, MED26, MED27, MED28, MED29, MED30, MED31, MED4, MED6, MED7, MED8, MED9, MEF2A, MEF2B, MEF2D, MEGF8, MEGF9, MEIG1,
MEIOB, MEIS1, MEIS2, MELK, MELTF, MELTF-AS1, MEMO1, MEN1, MEOX1, MEPCE, MERTK, MESD, MESP1, MESP2, MEST, MESTIT1, METAP1, METAP1D, METAP2, METRN, METTL1, METTL13, METTL14, METTL15, METTL16,
METTL17, METTL18, METTL21A, METTL22, METTL23, METTL25, METTL25B, METTL26, METTL2A, METTL2B, METTL3, METTL4, METTL5, METTL6, METTL8, METTL9, MEX3A, MEX3B, MEX3C, MEX3D, MFAP1, MFAP3, MFAP3L, MFF, MFGE8,
MFHAS1, MFN1, MFN2, MFNG, MFSD1, MFSD11, MFSD12, MFSD2A, MFSD2B, MFSD6, MFSD8, MGA, MGAT2, MGAT3, MGAT4A, MGAT4B, MGAT5, MGAT5B, MGC12916, MGC16275, MGC72080, MGLL, MGME1, MGMT, MGRN1,
MGST2, MGST3, MIA2, MIA3, MIAT, MIB1, MIB2, MICAL1, MICAL2, MICAL3, MICALL1, MICALL2, MICOS10, MICOS10-NBL1, MICOS13, MICU1, MICU2, MID1IP1, MIDEAS, MIDN, MIEF1, MIEF2, MIEN1, MIER1, MIER2,
MIER3, MIF, MIF4GD, MIGA1, MIGA2, MIIP, MIMS1, MIMS2, MINDY1, MINDY2, MINDY3, MINDY4, MINK1, MINPP1, MIOS, MIPEP, MIPOL1, MIR1-2, MIR100HG, MIR101-2, MIR10A, MIR1181, MIR1204, MIR1205, MIR1207,
MIR1208, MIR1224, MIR1226, MIR1227, MIR1229, MIR1234, MIR124-3, MIR1245A, MIR1245B, MIR1248, MIR125A, MIR126, MIR1260B, MIR1265, MIR128-1, MIR1281, MIR1282, MIR1284, MIR1286, MIR1292, MIR1304, MIR1306, MIR1307, MIR130A, MIR130B,
MIR132, MIR1322, MIR1324, MIR135B, MIR139, MIR141, MIR142, MIR143, MIR144, MIR145, MIR1469, MIR146A, MIR146B, MIR1470, MIR148A, MIR148B, MIR150, MIR153-1, MIR1538, MIR1539, MIR155, MIR155HG, MIR15B, MIR16-2, MIR17,
MIR17HG, MIR181A2HG, MIR181C, MIR182, MIR18A, MIR1908, MIR191, MIR1914, MIR1915, MIR1915HG, MIR193A, MIR193B, MIR194-1, MIR196A1, MIR197, MIR1973, MIR199B, MIR19A, MIR19B1, MIR200A, MIR200C, MIR205HG, MIR20A, MIR21, MIR210,
MIR210HG, MIR2110, MIR212, MIR215, MIR218-2, MIR22, MIR223, MIR2277, MIR22HG, MIR23A, MIR23AHG, MIR24-2, MIR25, MIR26A1, MIR26A2, MIR27A, MIR2861, MIR296, MIR298, MIR29A, MIR301A, MIR301B, MIR3064, MIR30B, MIR30C1,
MIR30E, MIR3128, MIR3142, MIR3143, MIR3150A, MIR3150B, MIR3153, MIR3154, MIR3155A, MIR3155B, MIR3157, MIR3158-1, MIR3158-2, MIR3167, MIR3175, MIR3178, MIR3180-4, MIR3184, MIR3187, MIR3188, MIR3189, MIR3190, MIR3191, MIR3193, MIR3199-1,
MIR3199-2, MIR320A, MIR320B1, MIR320C1, MIR326, MIR330, MIR335, MIR339, MIR33B, MIR345, MIR3609, MIR3610, MIR3613, MIR3614, MIR3615, MIR3618, MIR3646, MIR3648-1, MIR3649, MIR3651, MIR3652, MIR3654, MIR3655, MIR3656, MIR365A,
MIR3660, MIR3661, MIR3662, MIR3665, MIR3667HG, MIR3677, MIR3678, MIR3679, MIR3680-1, MIR3684, MIR3687-1, MIR3688-1, MIR3688-2, MIR378D2, MIR3912, MIR3913-1, MIR3913-2, MIR3917, MIR3918, MIR3925, MIR3926-1, MIR3926-2, MIR3928, MIR3936HG, MIR3939,
MIR3945, MIR3960, MIR3975, MIR423, MIR424, MIR425, MIR4252, MIR4256, MIR4257, MIR4258, MIR4269, MIR4271, MIR4276, MIR4280, MIR4285, MIR4289, MIR429, MIR4322, MIR4323, MIR4420, MIR4426, MIR4427, MIR4434, MIR4435-1, MIR4435-2,
MIR4437, MIR4439, MIR4441, MIR4442, MIR4443, MIR4449, MIR4453, MIR4453HG, MIR4458, MIR4461, MIR4462, MIR4466, MIR4467, MIR4469, MIR4470, MIR4471, MIR4472-2, MIR4479, MIR4482, MIR4488, MIR4492, MIR4493, MIR449A, MIR449B, MIR449C,
MIR4505, MIR4513, MIR4514, MIR4515, MIR4519, MIR451A, MIR451B, MIR4521, MIR4522, MIR4523, MIR4526, MIR4529, MIR4530, MIR4531, MIR4536-1, MIR4633, MIR4645, MIR4646, MIR4647, MIR4648, MIR4649, MIR4650-1, MIR4650-2, MIR4651, MIR4657,
MIR4658, MIR4659A, MIR4659B, MIR4664, MIR4665, MIR4666A, MIR4672, MIR4674, MIR4677, MIR4678, MIR4687, MIR4690, MIR4692, MIR4695, MIR4706, MIR4707, MIR4710, MIR4715, MIR4716, MIR4724, MIR4726, MIR4727, MIR4729, MIR4732, MIR4733,
MIR4734, MIR4736, MIR4738, MIR4739, MIR4740, MIR4741, MIR4750, MIR4751, MIR4754, MIR4756, MIR4757, MIR4761, MIR4765, MIR4766, MIR4767, MIR4772, MIR4774, MIR4779, MIR4781, MIR4784, MIR4788, MIR4792, MIR4795, MIR484, MIR497HG,
MIR5047, MIR514A1, MIR548A2, MIR548B, MIR548C, MIR548H2, MIR548H4, MIR548K, MIR548Z, MIR550A1, MIR550B1, MIR557, MIR564, MIR567, MIR570, MIR580, MIR589, MIR591, MIR603, MIR611, MIR612, MIR614, MIR615, MIR623, MIR626,
MIR629, MIR630, MIR632, MIR636, MIR638, MIR639, MIR641, MIR647, MIR648, MIR658, MIR659, MIR661, MIR663A, MIR663B, MIR675, MIR7-1, MIR7-3, MIR7-3HG, MIR718, MIR759, MIR760, MIR762, MIR766, MIR769, MIR770,
MIR9-1, MIR92A1, MIR92B, MIR93, MIR933, MIR937, MIR942, MIR99B, MIRLET7BHG, MIRLET7D, MIRLET7E, MIRLET7I, MIS12, MIS18A, MIS18BP1, MISO1, MITD1, MITF, MIX23, MIXL1, MKI67, MKKS, MKLN1, MKNK1, MKNK2,
MKRN1, MKRN2, MKRN3, MKS1, MLC1, MLEC, MLF1, MLF2, MLH1, MLH3, MLKL, MLLT1, MLLT10, MLLT10P1, MLLT11, MLLT3, MLLT6, MLST8, MLX, MLXIP, MLXIPL, MLYCD, MMAA, MMAB, MMACHC,
MMADHC, MMD, MMGT1, MMP11, MMP15, MMP19, MMP25, MMRN1, MMRN2, MMS19, MMS22L, MMUT, MNAT1, MND1, MNDA, MNMIP1, MNS1, MNT, MNX1, MOAP1, MOB1A, MOB1B, MOB2, MOB3A, MOB3B,
MOB3C, MOB4, MOCOS, MOCS1, MOCS2, MOCS3, MOGS, MOK, MON1A, MON1B, MON2, MORC2, MORC3, MORF4L1, MORF4L2, MORN1, MORN2, MORN4, MORN5, MOSMO, MOSPD1, MOSPD2, MOSPD3, MOV10, MPC1,
MPC2, MPDU1, MPEG1, MPG, MPHOSPH10, MPHOSPH6, MPHOSPH8, MPHOSPH9, MPI, MPLKIP, MPND, MPP1, MPP2, MPPE1, MPRIP, MPST, MPV17, MPV17L2, MPZ, MPZL1, MPZL3, MR1, MRAP2, MRE11, MREG,
MRFAP1, MRFAP1L1, MRGBP, MRGPRE, MRGPRG, MRGPRG-AS1, MRGPRX1, MRI1, MRM1, MRM2, MRM3, MRNIP, MROH6, MROH8, MRPL1, MRPL10, MRPL11, MRPL12, MRPL13, MRPL14, MRPL15, MRPL16, MRPL17, MRPL18, MRPL19,
MRPL2, MRPL20, MRPL21, MRPL22, MRPL23, MRPL23-AS1, MRPL24, MRPL27, MRPL28, MRPL3, MRPL30, MRPL32, MRPL33, MRPL34, MRPL35, MRPL36, MRPL37, MRPL38, MRPL39, MRPL4, MRPL40, MRPL41, MRPL42, MRPL43, MRPL44,
MRPL45, MRPL45P2, MRPL46, MRPL47, MRPL48, MRPL49, MRPL50, MRPL51, MRPL52, MRPL53, MRPL54, MRPL55, MRPL57, MRPL58, MRPL9, MRPS10, MRPS11, MRPS12, MRPS14, MRPS15, MRPS16, MRPS17, MRPS18A, MRPS18C, MRPS2,
MRPS21, MRPS22, MRPS23, MRPS24, MRPS25, MRPS26, MRPS27, MRPS28, MRPS30, MRPS31, MRPS33, MRPS34, MRPS35, MRPS5, MRPS6, MRPS7, MRPS9, MRRF, MRS2, MRTFA, MRTFB, MRTO4, MS4A1, MS4A14, MS4A3,
MS4A6A, MS4A7, MS4A8, MSANTD2, MSANTD3, MSANTD4, MSC, MSH2, MSH3, MSH4, MSH6, MSI2, MSL1, MSL2, MSL3, MSL3B, MSLNL, MSMO1, MSN, MSRA, MSRB1, MSRB2, MST1, MST1P2, MST1R,
MSTO1, MSTO2P, MSX1, MT2A, MTA1, MTA2, MTA3, MTAP, MTBP, MTCH1, MTCH2, MTCP1, MTDH, MTERF1, MTERF2, MTERF3, MTERF4, MTF1, MTF2, MTFMT, MTFP1, MTFR1, MTFR1L, MTFR2, MTG2,
MTHFD1, MTHFD1L, MTHFD2, MTHFD2L, MTHFR, MTHFS, MTHFSD, MTIF2, MTIF3, MTLN, MTM1, MTMR1, MTMR10, MTMR11, MTMR12, MTMR14, MTMR2, MTMR3, MTMR4, MTMR6, MTMR8, MTMR9, MTMR9LP, MTNAP1, MTNR1A,
MTO1, MTOR, MTPAP, MTPN, MTR, MTRES1, MTREX, MTRF1, MTRF1L, MTRFR, MTRR, MTSS2, MTTP, MTURN, MTX1, MTX2, MTX3, MUC1, MUC17, MUC20, MUCL3, MUL1, MUM1, MUS81, MUTYH,
MVB12A, MVD, MVK, MX1, MX2, MXD1, MXD3, MXD4, MXI1, MXRA7, MXRA8, MYADM, MYB, MYBBP1A, MYBL1, MYBL2, MYBPC2, MYBPHL, MYC, MYCBP, MYCBP2, MYCBPAP, MYCL, MYCN, MYCNOS,
MYD88, MYDGF, MYEOV, MYG1, MYH10, MYH16, MYH7B, MYH9, MYL12A, MYL12B, MYL4, MYL5, MYL6, MYL6B, MYL9, MYLIP, MYLK-AS1, MYLK3, MYLK4, MYNN, MYO15B, MYO18A, MYO18B, MYO19, MYO1C,
MYO1D, MYO1E, MYO1F, MYO1G, MYO1H, MYO3B, MYO5A, MYO6, MYO9A, MYO9B, MYOF, MYOM1, MYOM3, MYORG, MYPOP, MYRF, MYRF-AS1, MYRIP, MYSM1, MZB1, MZT1, MZT2A, MZT2B, N4BP1, N4BP2,
N4BP2L1, N4BP2L2, N4BP3, NAA10, NAA11, NAA15, NAA16, NAA20, NAA25, NAA30, NAA35, NAA38, NAA40, NAA50, NAA80, NAAA, NAB1, NAB2, NABP1, NABP2, NACA, NACAD, NACC1, NACC2, NADK,
NADK2, NADSYN1, NAE1, NAF1, NAGA, NAGK, NAGLU, NAGPA, NAIF1, NALF1, NAMPT, NANOS1, NANOS2, NANP, NANS, NAP1L1, NAP1L4, NAP1L5, NAPA, NAPB, NAPEPLD, NAPG, NAPRT, NAPSA, NAPSB,
NARF, NARS1, NARS2, NASP, NAT10, NAT14, NAT8B, NAT9, NATD1, NAV1, NAXD, NAXE, NBAS, NBEAL1, NBEAL2, NBN, NBPF1, NBPF10, NBPF15, NBPF3, NBR1, NBR2, NCALD, NCAPD2, NCAPD3,
NCAPG, NCAPG2, NCAPH, NCAPH2, NCBP1, NCBP2, NCBP3, NCDN, NCEH1, NCF2, NCF4, NCK1, NCK2, NCKAP1, NCKAP1L, NCKAP5L, NCKIPSD, NCLN, NCOA2, NCOA3, NCOA4, NCOA5, NCOA6, NCOA7, NCOR1,
NCOR2, NCR1, NCR2, NCR3LG1, NCSTN, NDC1, NDC80, NDE1, NDEL1, NDFIP1, NDFIP2, NDOR1, NDRG1, NDRG2, NDRG3, NDST2, NDUFA1, NDUFA10, NDUFA11, NDUFA12, NDUFA13, NDUFA2, NDUFA3, NDUFA5, NDUFA6,
NDUFA7, NDUFA8, NDUFA9, NDUFAB1, NDUFAF1, NDUFAF2, NDUFAF3, NDUFAF4, NDUFAF5, NDUFAF6, NDUFAF7, NDUFAF8, NDUFB1, NDUFB10, NDUFB11, NDUFB2, NDUFB3, NDUFB4, NDUFB5, NDUFB6, NDUFB7, NDUFB8, NDUFB9, NDUFC1, NDUFC2,
NDUFC2-KCTD14, NDUFS1, NDUFS2, NDUFS3, NDUFS4, NDUFS5, NDUFS6, NDUFS7, NDUFS8, NDUFV1, NDUFV2, NDUFV3, NEAT1, NEBL, NECAB2, NECAB3, NECAP1, NECAP2, NECTIN1, NECTIN2, NEDD1, NEDD4, NEDD4L, NEDD8, NEDD8-MDP1,
NEDD9, NEFH, NEIL1, NEIL2, NEIL3, NEK1, NEK10, NEK11, NEK2, NEK3, NEK4, NEK5, NEK6, NEK7, NEK8, NEK9, NELFA, NELFB, NELFCD, NEMF, NENF, NEO1, NES, NET1, NETO2,
NEU1, NEU3, NEURL1B, NEURL2, NEURL3, NEURL4, NEUROD4, NEUROG2, NEXMIF, NF1, NF2, NFASC, NFAT5, NFATC1, NFATC2, NFATC2IP, NFATC3, NFATC4, NFE2, NFE2L1, NFE2L2, NFE2L3, NFIA, NFIB, NFIC,
NFIL3, NFIX, NFKB1, NFKB2, NFKBIA, NFKBIB, NFKBID, NFKBIE, NFKBIL1, NFKBIZ, NFRKB, NFS1, NFU1, NFX1, NFXL1, NFYA, NFYB, NFYC, NGDN, NGEF, NGLY1, NGRN, NHEJ1, NHERF1, NHERF2,
NHLH1, NHLRC2, NHLRC3, NHLRC4, NHP2, NHSL1-AS1, NHSL3, NIBAN1, NIBAN3, NICN1, NICOL1, NID1, NIF3L1, NIFK, NIN, NINJ1, NINJ2, NIP7, NIPA1, NIPA2, NIPAL1, NIPAL3, NIPBL, NIPSNAP1, NIPSNAP2,
NIPSNAP3A, NIPSNAP3B, NISCH, NIT1, NIT2, NKAP, NKAPD1, NKAPP1, NKD1, NKD2, NKG7, NKIRAS1, NKIRAS2, NKRF, NKTR, NKX3-2, NLE1, NLGN3, NLK, NLN, NLRC3, NLRP1, NLRP14, NLRP6, NLRX1,
NMD3, NME1, NME1-NME2, NME2, NME3, NME4, NME5, NME6, NME7, NMI, NMNAT1, NMNAT3, NMRAL1, NMRAL2P, NMRK1, NMT1, NMT2, NMU, NMUR1, NNMT, NNT, NOA1, NOB1, NOC2L, NOC3L,
NOC4L, NOCT, NOD1, NOD2, NOG, NOL10, NOL11, NOL12, NOL3, NOL4, NOL4L, NOL6, NOL7, NOL8, NOL9, NOLC1, NOM1, NONO, NOP10, NOP14, NOP14-AS1, NOP16, NOP2, NOP53, NOP56,
NOP58, NOP9, NOPCHAP1, NOS1AP, NOS3, NOSIP, NOTCH1, NOTCH2NLA, NOTUM, NOVA1, NOXA1, NPAS4, NPAT, NPB, NPC1, NPC2, NPDC1, NPEPPS, NPFF, NPHP1, NPHP4, NPL, NPLOC4, NPM1, NPM3,
NPPA, NPPA-AS1, NPPB, NPPC, NPR1, NPR2, NPR3, NPRL2, NPRL3, NPTN, NPTXR, NPY1R, NPY4R, NQO1, NQO2, NR0B2, NR1D1, NR1D2, NR1H2, NR1H3, NR2C1, NR2C2, NR2C2AP, NR2F2, NR2F6,
NR3C1, NR3C2, NR4A1, NR4A2, NR4A3, NR6A1, NRADDP, NRARP, NRAS, NRBF2, NRBP1, NRBP2, NRDC, NRDE2, NRF1, NRG2, NRG4, NRGN, NRIP1, NRIP3, NRM, NRN1, NRN1L, NRON, NRROS,
NRSN2, NRTN, NRXN2, NSA2, NSD1, NSDHL, NSFL1C, NSG2, NSL1, NSMAF, NSMCE1, NSMCE2, NSMCE3, NSMCE4A, NSMF, NSRP1, NSUN2, NSUN3, NSUN4, NSUN5, NSUN6, NT5C, NT5C2, NT5C3A, NT5C3B,
NT5DC1, NT5DC2, NT5DC3, NT5E, NT5M, NTAN1, NTHL1, NTMT1, NTN4, NTNG1, NTPCR, NTRK1, NUAK2, NUB1, NUBP1, NUBP2, NUBPL, NUCB1, NUCB2, NUCKS1, NUCLEOLIN, NUDC, NUDCD1, NUDCD2, NUDCD3,
NUDT1, NUDT12, NUDT13, NUDT14, NUDT15, NUDT16, NUDT16L1, NUDT16L2P, NUDT17, NUDT18, NUDT19, NUDT2, NUDT21, NUDT22, NUDT3, NUDT4, NUDT4B, NUDT5, NUDT6, NUDT7, NUDT8, NUDT9, NUF2, NUFIP1, NUFIP2,
NUMA1, NUMB, NUMBL, NUP107, NUP133, NUP153, NUP155, NUP160, NUP188, NUP205, NUP210, NUP210L, NUP214, NUP35, NUP37, NUP42, NUP43, NUP50, NUP54, NUP58, NUP62, NUP62CL, NUP85, NUP88, NUP93,
NUP98, NUPR1, NUS1, NUSAP1, NUTF2, NUTM1, NVL, NWD1, NXF1, NXNL2, NXPE3, NXPH1, NXPH3, NXT1, NXT2, NYAP1, OAF, OARD1, OAS1, OAS2, OAS3, OAT, OAZ1, OAZ2, OAZ3,
OBI1, OBSL1, OCA2, OCEL1, OCIAD1, OCIAD2, OCLN, OCRL, OCSTAMP, ODAD1, ODAD3, ODC1, ODF2, ODF2L, ODF4, ODR4, OFD1, OGA, OGDH, OGDHL, OGFOD1, OGFOD2, OGFOD3, OGFR, OGFRL1,
OGG1, OGT, OIP5, OIP5-AS1, OLA1, OLFML3, OLIG2, OLMALINC, OMA1, ONECUT2, OPA1, OPA3, OPCML, OPHN1, OPLAH, OPN1SW, OPN3, OPRL1, OPTN, OR11L1, OR2AT4, OR2F1, OR2L13, OR2T1, OR2T8,
OR4C3, OR4K17, OR4N5, OR4S1, OR51B5, OR51T1, OR51V1, OR52A1, OR52A5, OR5AK2, OR6B1, OR7G3, OR8G1, OR8G2P, ORAI1, ORAI2, ORAI3, ORC1, ORC2, ORC3, ORC4, ORC5, ORC6, ORMDL1, ORMDL2,
ORMDL3, OS9, OSBP, OSBPL11, OSBPL2, OSBPL3, OSBPL5, OSBPL6, OSBPL7, OSBPL8, OSBPL9, OSCAR, OSCP1, OSER1, OSGEP, OSGEPL1, OSGIN1, OSGIN2, OSR2, OST4, OSTC, OSTF1, OSTM1, OTOP2, OTOP3,
OTUB1, OTUD1, OTUD3, OTUD4, OTUD5, OTUD6B, OTUD7B, OTULIN, OTX1, OVCA2, OVCH2, OVOL1, OXA1L, OXCT1, OXLD1, OXNAD1, OXR1, OXSM, OXSR1, OXTR, P2RX1, P2RX3, P2RX4, P2RX5, P2RX5-TAX1BP3,
P2RX6, P2RX6P, P2RX7, P2RY1, P2RY10, P2RY11, P2RY12, P2RY8, P3H1, P3H2, P3H3, P3H4, P4HA1, P4HA2, P4HB, P4HTM, PA2G4, PA2G4P4, PAAF1, PABIR1, PABIR2, PABIR3, PABPC1, PABPC1L, PABPC4,
PABPN1, PACRG, PACRGL, PACS1, PACS2, PACSIN1, PACSIN2, PADI2, PAF1, PAFAH1B1, PAFAH1B2, PAFAH1B3, PAFAH2, PAG1, PAGR1, PAICS, PAIP1, PAIP2, PAIP2B, PAK1, PAK1IP1, PAK2, PAK4, PAK6, PALB2,
PALD1, PALM, PALM2AKAP2, PALM3, PALMD, PALS1, PALS2, PAM, PAM16, PAN2, PAN3, PAN3-AS1, PANK1, PANK2, PANK3, PANK4, PANX1, PANX2, PAPOLA, PAPOLG, PAPPA, PAPSS1, PAPSS2, PAQR3, PAQR4,
PAQR7, PAQR8, PARD3B, PARD6A, PARD6B, PARK7, PARL, PARM1, PARN, PARP1, PARP10, PARP11, PARP12, PARP14, PARP15, PARP16, PARP2, PARP3, PARP4, PARP6, PARP8, PARP9, PARPBP, PARS2, PARVG,
PASK, PATJ, PATL1, PATZ1, PAWR, PAX5, PAX6-AS1, PAXBP1, PAXBP1-AS1, PAXIP1, PAXX, PBDC1, PBK, PBLD, PBRM1, PBX2, PBX3, PBX4, PBXIP1, PC, PCBD1, PCBD2, PCBP1, PCBP1-AS1, PCBP2,
PCBP4, PCCA, PCCB, PCDH1, PCDH12, PCDH9, PCDHA3, PCDHB10, PCDHB9, PCDHGA10, PCDHGA2, PCDHGA3, PCDHGA7, PCDHGB5, PCDHGB7, PCDHGC3, PCED1A, PCED1B, PCF11, PCGF1, PCGF2, PCGF3, PCGF5, PCGF6, PCID2,
PCIF1, PCK1, PCK2, PCLAF, PCM1, PCMT1, PCMTD1, PCMTD2, PCNA, PCNA-AS1, PCNP, PCNT, PCNX1, PCNX3, PCNX4, PCOLCE, PCOLCE2, PCOTH, PCSK1N, PCSK4, PCSK7, PCSK9, PCTP, PCYOX1, PCYOX1L,
PCYT1A, PCYT1B, PCYT2, PDAP1, PDCD1, PDCD10, PDCD11, PDCD1LG2, PDCD2, PDCD2L, PDCD4, PDCD5, PDCD6, PDCD6IP, PDCD7, PDCL, PDCL2, PDCL3, PDE12, PDE1B, PDE3B, PDE4A, PDE4DIP, PDE5A, PDE6D,
PDE7A, PDE8A, PDF, PDGFA, PDGFB, PDGFRA, PDGFRB, PDGFRL, PDHA1, PDHB, PDHX, PDIA3, PDIA4, PDIA5, PDIA6, PDIK1L, PDK1, PDK2, PDK3, PDLIM1, PDLIM2, PDLIM5, PDLIM7, PDP1, PDP2,
PDPK1, PDRG1, PDS5A, PDS5B, PDSS1, PDSS2, PDXDC1, PDXK, PDXP, PDZD11, PDZD7, PDZD8, PDZD9, PEA15, PEAK1, PEAR1, PEBP1, PECR, PEF1, PEG10, PELI1, PELI2, PELI3, PELO, PELP1,
PEMT, PENK, PEPD, PER1, PER2, PER3, PERP, PES1, PET100, PET117, PEX1, PEX10, PEX11B, PEX11G, PEX12, PEX13, PEX14, PEX16, PEX19, PEX2, PEX26, PEX3, PEX39, PEX5, PEX6,
PEX7, PFAS, PFDN1, PFDN2, PFDN4, PFDN5, PFKFB1, PFKFB2, PFKFB3, PFKFB4, PFKL, PFKM, PFKP, PFN1, PFN2, PFN4, PGAM1, PGAP1, PGAP2, PGAP3, PGBD1, PGBD4, PGC, PGCKA1, PGD,
PGGHG, PGGT1B, PGK1, PGLS, PGM1, PGM2, PGM2L1, PGM3, PGP, PGPEP1, PGRMC1, PGRMC2, PGS1, PHACTR4, PHAF1, PHAX, PHB1, PHB2, PHC2, PHC3, PHETA1, PHF1, PHF10, PHF11, PHF12,
PHF13, PHF14, PHF19, PHF2, PHF20, PHF20L1, PHF21A, PHF23, PHF24, PHF5A, PHF6, PHF7, PHF8, PHGDH, PHIP, PHKA1, PHKA2, PHKB, PHKG2, PHLDA1, PHLDA2, PHLDA3, PHLDB1, PHLDB3, PHLPP1,
PHOSPHO1, PHOSPHO2, PHOSPHO2-KLHL23, PHPT1, PHRF1, PHTF1, PHTF2, PHYH, PHYKPL, PI4K2A, PI4K2B, PI4KA, PI4KB, PIAS1, PIAS2, PIAS3, PIAS4, PIBF1, PICALM, PICK1, PIDD1, PIERCE1, PIEZO1, PIEZO2, PIF1,
PIGA, PIGB, PIGC, PIGF, PIGG, PIGH, PIGK, PIGL, PIGM, PIGN, PIGO, PIGP, PIGQ, PIGS, PIGT, PIGU, PIGV, PIGW, PIGX, PIGY, PIGZ, PIH1D1, PIH1D2, PIK3AP1, PIK3C2A,
PIK3C3, PIK3CA, PIK3CD, PIK3CD-AS1, PIK3CG, PIK3IP1, PIK3R1, PIK3R2, PIK3R3, PIK3R4, PIK3R5, PIK3R6, PIKFYVE, PILRA, PILRB, PIM1, PIM2, PIM3, PIMREG, PIN1, PIN4, PINK1, PINX1, PIP4K2A, PIP4K2B,
PIP4K2C, PIP5K1A, PIP5K1B, PIP5K1C, PIP5KL1, PIR, PIR-FIGF, PISD, PITHD1, PITPNA, PITPNB, PITPNC1, PITPNM1, PITRM1, PITX1, PIWIL4, PJA2, PJVK, PKD1L2, PKD2, PKD2L2, PKHD1L1, PKIA, PKIB, PKIG,
PKLR, PKM, PKMYT1, PKN1, PKN2, PKN3, PKNOX1, PKP2, PKP3, PKP4, PLA1A, PLA2G12A, PLA2G15, PLA2G4C, PLA2G4F, PLA2G6, PLAA, PLAAT3, PLAAT4, PLAAT5, PLAC8, PLAG1, PLAGL1, PLAGL2, PLAU,
PLAUR, PLBD1, PLBD2, PLCB2, PLCB3, PLCD3, PLCG1, PLCG2, PLCL1, PLCL2, PLCXD1, PLCXD2, PLD1, PLD2, PLD3, PLD4, PLD6, PLEC, PLEK, PLEKHA1, PLEKHA2, PLEKHA3, PLEKHA4, PLEKHA5, PLEKHA8,
PLEKHA8P1, PLEKHB1, PLEKHB2, PLEKHF1, PLEKHF2, PLEKHG1, PLEKHG2, PLEKHG4, PLEKHG5, PLEKHG7, PLEKHH1, PLEKHH3, PLEKHJ1, PLEKHM2, PLEKHM3, PLEKHN1, PLEKHO1, PLEKHO2, PLGRKT, PLIN2, PLIN3, PLIN5, PLK1, PLK2, PLK3,
PLK4, PLLP, PLOD1, PLOD3, PLP2, PLPBP, PLPP1, PLPP5, PLPP6, PLPPR2, PLPPR3, PLRG1, PLS1, PLSCR1, PLSCR2, PLSCR3, PLTP, PLVAP, PLXDC1, PLXNA1, PLXNA2, PLXNA3, PLXNB1, PLXNB2, PLXNB3

Set: TBL1XR1
transducin (beta)-like 1 X-linked receptor 1. The protein encoded by this gene has sequence similarity with members of the WD40 repeat-containing protein family. The WD40 group is a large family of proteins, which appear to have a regulatory function. It is believed that the WD40 repeats mediate protein-protein interactions and members of the family are involved in signal transduction, RNA processing, gene regulation, vesicular trafficking, cytoskeletal assembly and may play a role in the control of cytotypic differentiation. [provided by RefSeq, Jul 2008] (NCBI Entrez Gene Database, 79718)
Link: http://www.ncbi.nlm.nih.gov/gene/79718
